Organism: Candida albicans SC5314
Source: Gene Ontology annotations
Aspect: biological process
Evidence codes: IEA electronic annotation

Genes annotated directly (1):
- ZCF19 (Zcf19p): acts upstream of or within, IEA

GO term: positive regulation of pyrimidine-containing compound salvage
Any process that activates or increases the frequency, rate or extent of pyrimidine-containing compound salvage.
Identifier: GO:1903931
Synonyms: up regulation of pyrimidine-containing compound salvage; up-regulation of pyrimidine-containing compound salvage; upregulation of pyrimidine-containing compound salvage
Parent terms: is a positive regulation of biosynthetic process; is a regulation of pyrimidine-containing compound salvage
Regulates: positively regulates pyrimidine-containing compound salvage
